Set: Autoimmune Pancreatitis
Species: Homo sapiens
Database: Harmonizome dataset DisGeNET Gene-Disease Associations
Link: https://www.disgenet.org/browser/0/1/0/C2609129
Set type: disease
Association: gene-disease associations curated from genetic association studies
Measurement: genetic association by data aggregation from genome-wide association and other genetic association studies

Genes (48):
ABCF1 ABCG2 AIP ALPI ALPP AMY2A APOA2 CA2 CALCB CCL11 CD47 CDKN1A CFTR CTLA4 CXCL8 DOCK3 ENO1 FOXP3 GSTT1 HLA-DOA HLA-DRB1 HP HSPE1 IAPP IFNA1
IFNA13 IL10 IL33 KCNA3 KNTC1 LTA LTBR MAGT1 MED1 MST1 MT-ATP8 PDPN PEBP1 PKD1 PPBP PRSS1 RBM45 SCT SKI SMUG1 SPINK1 TLR4 TNFSF13B
